Kinase: RPS6KA3 (ribosomal protein S6 kinase A3)
Species: Homo sapiens
Database: KEA3, Cheng.KSIN library
Content: kinase-substrate interactions compiled by Cheng and colleagues

Substrates (28):
RRN3, RANBP3, MTA1, DAPK1, PPP2R1A, GSK3A, H3C1, NFKBIA, STAT3, PPP1R3A, EIF2AK2, CIC, H2BC3, CDKN1B, TP53, GSK3B, CREB1, RPA2, ESR1, RPS6, TH, EIF2S1, ATF4, BAD, FOS,
YBX1, KCNK3, NFATC4
